Organism: Bacillus subtilis 168
Source: iModulonDB, dataset modulome
Method: independent component analysis of an RNA expression compendium
Expression variance explained: 0.07%

Member genes:
- csfB (BSU_00240): inhibitor of [[protein|SigG ]]and [[protein|3CB24D493B3282278B7DC61CE3C793DFA815F9E2]] [Function unknown]
- feuB (BSU_01620): [SW|ABC transporter ]for the siderophores Fe-enterobactin and Fe-bacillibactin (integral membrane protein) [Inorganic ion transport and metabolism]
- ybbU (BSU_01790): hypothetical protein
- ybfE (BSU_02180): unknown
- BSU_02785: hypothetical protein
- ycgT (BSU_03270): NADPH:ferredoxin oxidoreductase [Energy production and conversion]
- gerKD (BSU_03690): negative effector of the [[protein|EDB2F4C132211F01654F2A2ED3D220EC15CE6F22]]-[[protein|D1AFCB1BE693AB6B8461B7764B6641E6EB1404FA]]-[[protein|D5D4E1E182F972BEF6BB432A7FF25EF45F1F0D95]] germinant receptor
- gerKC (BSU_03710): nutrient receptor [Function unknown]
- yczM (BSU_03788): unknown
- BSU_04345: hypothetical protein
- fbpB (BSU_04530): [[protein|F899F1EE27E6D503BCC06BC52E3C7FD80B8EF725]]-regulated basic protein, acts as RNA chaperone for [[protein|CE542AE1A32CCD1ABB259E6159F7A37A8078E189]], response to iron limitation [Function unknown]
- acpS (BSU_04620): acyl-carrier protein synthase [Lipid transport and metabolism]
- BSU_04745: hypothetical protein
- pamR (BSU_04770): [SW|MarR family|MarR/DUF24 family] transcription factor [Transcription]
- ydzL (BSU_04839): unknown [Function unknown]
- ydcO (BSU_04840): unknown
- BSU_04849: ICEBs1 mobile element: hypothetical protein
- ydcP (BSU_04850): helicase processivity factor
- ydcS (BSU_04880): unknown
- ydzM (BSU_05099): conserved phage protein of unknown function
- aseR (BSU_05330): transcriptional repressor ([SW|ArsR family]) [Transcription]
- ydzS/2 (BSU_05344): unknown
- ydfC (BSU_05360): unknown [Amino acid transport and metabolism]
- ydgA (BSU_05560): unknown [Function unknown]
- ydgB (BSU_05570): unknown [Function unknown]
- ydhU/2 (BSU_05899): unknown
- ydzT/1 (BSU_06033): unknown
- ydzT/2 (BSU_06034): unknown
- ydzT/3 (BSU_06036): unknown
- ydzT/4 (BSU_06037): unknown
- ydzT/5 (BSU_06038): unknown
- ydzW/6 (BSU_06079): unknown
- ydjB (BSU_06120): unknown
- ydjC (BSU_06130): unknown
- ydjH (BSU_06200): unknown [Function unknown]
- ydzJ (BSU_06269): unknown
- yebD (BSU_06390): unknown
- yflJ (BSU_07660): unknown [Function unknown]
- sspH (BSU_08110): small acid-soluble spore protein (minor) [Function unknown]
- yfhE (BSU_08500): unknown
- senS (BSU_08810): transcriptional regulator
- yhcH (BSU_09080): [SW|ABC transporter] (ATP-binding protein)
- yhdJ (BSU_09490): unknown [Transcription]
- yitI (BSU_11000): unknown
- yjcA (BSU_11790): unknown [Function unknown]
- yjkA (BSU_12240): ABC transporter (membrane protein) [Function unknown]
- yjqA (BSU_12470): unknown [Function unknown]
- ykzK (BSU_12539): unknown
- xkdD (BSU_12540): unknown
- xhlA (BSU_12790): unknown [Function unknown]
- ykzR (BSU_13799): unknown
- ykzS (BSU_13819): unknown [Function unknown]
- ykvT (BSU_13820): unknown [Cell wall/membrane/envelope biogenesis]
- ykpC (BSU_14460): unknown
- ylaK (BSU_14810): unknown [Signal transduction]
- ylbB (BSU_14950): unknown [Signal transduction]
- swrD (BSU_16299): swarming protein [Cell motility]
- BSU_17099: hypothetical protein
- ynaD (BSU_17520): unknown [Translation, ribosomal structure and biogenesis]
- ynaG (BSU_17550): unknown
- cotU (BSU_17670): outer spore coat protein
- ynzJ (BSU_17678): unknown
- BSU_17689: conserved protein of unknown function
- yneI (BSU_17940): two-component response regulator [Signal transduction]
- yozQ (BSU_18600): unknown
- yoaS (BSU_18730): unknown [Function unknown]
- yozG (BSU_18740): unknown [Transcription]
- yoaU (BSU_18760): transcriptional regulator ([SW|LysR family]) [Transcription]
- yozX (BSU_18899): unknown
- phrK (BSU_18920): phosphatase ([[protein|C8BF3815578293542D14811C60F4CA78AACF73EB]]) regulator
- yocC (BSU_19160): unknown [Function unknown]
- yocN (BSU_19280): unknown [Function unknown]
- yoyC (BSU_19479): unknown [Function unknown]
- yojB (BSU_19510): unknown
- yoyF (BSU_19669): unknown
- yodS (BSU_19730): unknown [Lipid transport and metabolism]
- yoyG (BSU_19749): unknown
- yodU (BSU_19810): UDP-NAcGlcA inverting 4,6-dehydratase (N-terminal part)
- yotF (BSU_19900): hypothetical protein; phage SPbeta
- yotE (BSU_19910): unknown
- yotD (BSU_19920): unknown
- yotC (BSU_19930): unknown
- yosR (BSU_20030): thioredoxin [Post-translational modification, protein turnover, and chaperones]
- yoqE (BSU_20660): unknown
- yopY (BSU_20720): unknown
- yopX (BSU_20730): unknown
- yopV (BSU_20750): unknown
- yopM (BSU_20840): unknown
- yopG (BSU_20900): unknown
- yomZ (BSU_21170): unknown [Function unknown]
- yomY (BSU_21180): unknown
- youA (BSU_21229): unknown
- yomT (BSU_21230): unknown
- yomQ (BSU_21260): unknown
- yomD (BSU_21400): unknown [Function unknown]
- yolD (BSU_21510): conserved hypothetical protein; phage SPbeta [Function unknown]
- BSU_21638: hypothetical protein; phage SPbeta
- BSU_21639: hypothetical protein; phage SPbeta
- BSU_21925: hypothetical protein
- ypbS (BSU_22020): unknown [Function unknown]
- BSU_22205: conserved protein of unknown function
- ypmA (BSU_22390): unknown [Function unknown]
- yphA (BSU_22860): unknown
- ypfB (BSU_22900): unknown [Function unknown]
- yqjU (BSU_23740): unknown
- rpmGCc (BSU_23836): ribosomal protein L33* pseudogene [Translation, ribosomal structure and biogenesis]
- yqjC (BSU_23930): unknown [Amino acid transport and metabolism]
- BSU_24205: hypothetical protein
- spoIIIAB (BSU_24420): component of a type III secretion system [Function unknown]
- yqzG (BSU_24650): unknown [Function unknown]
- comGF (BSU_24680): DNA transport machinery
- comGD (BSU_24700): minor pseudopilin
- comGC (BSU_24710): major pseudopilin [Intracellular trafficking and secretion]
- yqxA (BSU_25520): unknown [Function unknown]
- BSU_25875: hypothetical protein
- yqcD (BSU_25940): unknown
- yqcB (BSU_25960): unknown
- yqcA (BSU_25970): unknown
- yqbN/1 (BSU_26039): unknown
- yqaL (BSU_26270): unknown [Replication, recombination and repair]
- yqaD (BSU_26360): unknown
- yrkS (BSU_26400): unknown
- yrzN (BSU_26559): unknown
- yrkB (BSU_26570): unknown
- yrdD/1 (BSU_26748): unknown
- yrdC (BSU_26760): unknown [Secondary metabolite biosynthesis, transport, and catabolism]
- yrdB (BSU_26770): unknown
- yraN (BSU_26870): transcriptional regulator ([SW|LysR family])
- yraG (BSU_26950): unknown [Function unknown]
- yraE (BSU_26980): unknown [Function unknown]
- levD (BSU_27070): fructose-specific [[category|SW 1.2.2|PTS]], EIIA component [Carbohydrate transport and metabolism]
- yrrT (BSU_27280): putative AdoMet-dependent methyltransferase [Secondary metabolite biosynthesis, transport, and catabolism]
- yrzS (BSU_27729): unknown [Function unknown]
- BSU_28709: hypothetical protein
- yteT (BSU_30100): unknown [Function unknown]
- ytrE (BSU_30420): [SW|ABC transporter] (ATP-binding protein) [Defense mechanisms]
- ytzI (BSU_30659): unknown
- ytdA (BSU_30850): unknown [Cell wall/membrane/envelope biogenesis]
- nupP (BSU_31560): [SW|ABC transporter] for guanosine [Function unknown]
- nupQ (BSU_31570): [SW|ABC transporter] for guanosine [Function unknown]
- yuzG (BSU_32120): unknown
- yunG (BSU_32400): unknown [Function unknown]
- yvzF (BSU_33049): unknown [Function unknown]
- fhuB (BSU_33310): hydroxamate siderophore [SW|ABC transporter  ](ferrichrome und ferrioxamine) (permease)
- BSU_34399: hypothetical protein
- yveF (BSU_34420): unknown
- yvkN (BSU_35140): unknown [Function unknown]
- swrA (BSU_35230): swarming motility protein
- fliS (BSU_35330): chaperone for [[protein|E0BB77C8F1220E931D16A1FA6B75AE8907C76FDB|flagellin]] export [Cell motility]
- yvzH (BSU_35679): unknown
- BSU_36215: hypothetical protein
- BSU_36499: hypothetical protein
- ureB (BSU_36650): urease (beta subunit) [Amino acid transport and metabolism]
- ywlD (BSU_36940): unknown [Inorganic ion transport and metabolism]
- arfM (BSU_37290): unknown
- ywhL (BSU_37440): unknown
- phrF (BSU_37470): phosphatase (RapF) regulator
- ywaF (BSU_38440): unknown [Function unknown]
- BSU_38495: hypothetical protein
- yxzI (BSU_39129): unknown
- yycN (BSU_40290): unknown
- yyzO (BSU_40359): unknown
- BSU_40358: hypothetical protein
- yyzB (BSU_40460): unknown
- yycC (BSU_40470): unknown [Transcription]
- yyzH (BSU_40529): unknown
- yyzK (BSU_40578): unknown
- yyzL (BSU_40579): unknown
- yybH (BSU_40640): unknown [Function unknown]
- yybD (BSU_40680): unknown [Function unknown]

iModulon: uncharacterized-3 iModulon
Category: Uncharacterized
